neuropathy
Homo sapiens, Enrichr library OMIM Disease

Set type: genes associated with a disease
Resource: http://www.omim.org/downloads

Genes (34):
- BSCL2 (BSCL2 lipid droplet biogenesis associated, seipin)
- CCT5 (chaperonin containing TCP1 subunit 5)
- CMTX2 (Charcot-Marie-Tooth neuropathy, X-linked 2 (recessive))
- CMTX3 (Charcot-Marie-Tooth neuropathy, X-linked 3 (dominant))
- CTDP1 (CTD phosphatase 1)
- DCTN1 (dynactin subunit 1)
- DHH (desert hedgehog signaling molecule)
- DIAPH3 (diaphanous related formin 3)
- EGR2 (early growth response 2)
- ELAVL4 (ELAV like RNA binding protein 4)
- GAN (gigaxonin)
- GARS1 (glycyl-tRNA synthetase 1)
- GJB1 (gap junction protein beta 1)
- GJB3 (gap junction protein beta 3)
- GP1BA (glycoprotein Ib platelet subunit alpha)
- HK1 (hexokinase 1)
- HMNJ
- HMSNO
- HSPB1 (heat shock protein family B (small) member 1)
- HSPB8 (heat shock protein family B (small) member 8)
- MFN2 (mitofusin 2)
- MPZ (myelin protein zero)
- NGF (nerve growth factor)
- PMP22 (peripheral myelin protein 22)
- POLG (DNA polymerase gamma, catalytic subunit)
- PRX (periaxin)
- SCP2 (sterol carrier protein 2)
- SLC12A6 (solute carrier family 12 member 6)
- SNAP29 (synaptosome associated protein 29)
- SPOAN
- SPTLC1 (serine palmitoyltransferase long chain base subunit 1)
- TDP1 (tyrosyl-DNA phosphodiesterase 1)
- TWNK (twinkle mtDNA helicase)
- WNK1 (WNK lysine deficient protein kinase 1)
